Saccharomyces uvarum CLIB 533: curated Gene Ontology annotations
Source: UniProt-GOA
Evidence codes: ISS sequence or structural similarity

endoplasmic reticulum membrane (cellular component, GO:0005789)
- ARE2 (Sterol O-acyltransferase 2): located in, ISS
- ARE1 (Sterol O-acyltransferase 1): located in, ISS

glucan exo-1,3-beta-glucosidase activity (molecular function, GO:0004338)
- EXG1 (Glucan 1,3-beta-glucosidase): enables, ISS
